Organism: Saccharomyces cerevisiae S288C
Source: Gene Ontology annotations
Aspect: cellular component
Evidence codes: IDA direct assay

Genes annotated directly (6):
- HSL7 (protein arginine N-methyltransferase): located in, IDA PMID:11408575
- SPC98 (Spc98p): located in, IDA PMID:9215630
- SPC72 (gamma-tubulin complex subunit SPC72): located in, IDA PMID:9670012
- TUB4 (gamma-tubulin): located in, IDA PMID:9215630
- SPC97 (gamma-tubulin-complex subunit SPC97): located in, IDA PMID:9130700; IDA PMID:9215630
- CNM67 (Cnm67p): located in, IDA PMID:11514632

Further genes annotated to more specific terms (1):
NUD1

GO term: outer plaque of spindle pole body
One of three laminate structures that form the spindle pole body; the outer plaque is in the cytoplasm.
Identifier: GO:0005824
Parent terms: is a cellular anatomical structure; part of spindle pole body
Child terms with annotated genes: outer plaque of mitotic spindle pole body (3)
